Organism: Homo sapiens
Source: miEAA, miRTarBase mature

microRNAs (8):
- hsa-miR-208a-3p
- hsa-miR-208b-3p
- hsa-miR-3617-5p
- hsa-miR-3658
- hsa-miR-4282
- hsa-miR-499a-5p
- hsa-miR-641
- hsa-miR-7856-5p

microRNA set: EIF2AK4
